# negative regulation by host of viral glycoprotein metabolic process

Organism: Gallus gallus
Source: Gene Ontology annotations
Aspect: biological process
Evidence codes: IEA electronic annotation

A process in which a host organism stops, prevents or reduces the frequency, rate or extent of viral glycoprotein metabolic process.

Genes annotated directly (1):
- PTX3 (pentraxin 3): involved in, IEA

Identifier: GO:0044871
Parent terms: is a host-mediated suppression of viral proces; is a modulation by host of viral glycoprotein metabolic process; is a negative regulation of viral process; is a negative regulation of glycoprotein metabolic process
